Set: PMC6692022-pone.0220311.s005.xlsx-Distal Up And Down-Unnamed 2
Species: Homo sapiens
Database: Enrichr library Rummagene signatures
Study: PMC6692022
Set type: gene sets mined from supplementary tables of open-access papers
Resource: https://rummagene.com/

Labelled up (118):
AR, ATF1, ATF2, ATF4, ATF6, ATF7, BACH1, BACH2, BATF, BATF3, CEBPA, CEBPB, CEBPD, CEBPE, CEBPG, CREB3, CREB3L1, DBP, E4F1, ESR1, ESR2, ESRRA, ESRRG, FOS, FOSL1,
FOXA1, FOXA2, FOXB1, FOXG1, FOXK1, GATA1, GATA2, GLI3, HES5, HES7, HLF, HNF1B, HNF4A, HOXC9, IRF4, JDP2, JUN, JUNB, JUND, KLF12, MAF, MAFA, MAFF, MEIS2, MEIS3,
MEIS3P1, MEIS3P2, NANOG, NANOGP1, NANOGP8, NFE2, NFE2L2, NFIA, NFIB, NFIC, NFIL3, NFIX, NR0B1, NR1H3, NR1H4, NR1I2, NR2C2, NR2E1, NR2E3, NR2F1, NR2F6, NR3C1, NR3C2, NR4A1, NR4A2,
NR6A1, PAX2, PAX6, PAX9, PGR, PKNOX1, PKNOX2, POLR2B, PPARA, PPARG, RARA, RARB, RARG, REST, RORA, RORB, RUNX1, RUNX2, RUNX3, RXRA, RXRB, RXRG, SF1, SMAD4, SREBF2,
STAT4, STAT5A, STAT5B, TFAP2A, TFAP2B, TFAP2C, TFCP2, TFCP2L1, TGIF1, TGIF2, TGIF2LX, TGIF2LY, THRA, THRB, UBP1, VDR, XBP1, ZBTB49
